# kringle

Organism: Homo sapiens
Source: Harmonizome dataset GeneRIF Biological Term Annotations
Set type: biological term
Association: gene-biological term associations from literature-supported statements describing functions of genes
Measurement: association by literature curation

Genes (15):
- APOA1 (apolipoprotein A1)
- BCL2 (BCL2 apoptosis regulator)
- BECN1 (beclin 1)
- FBLN5 (fibulin 5)
- HGF (hepatocyte growth factor)
- ITGAV (integrin subunit alpha V)
- LPA (lipoprotein(a))
- MAPK3 (mitogen-activated protein kinase 3)
- MMP2 (matrix metallopeptidase 2)
- PLAT (plasminogen activator, tissue type)
- PLAU (plasminogen activator, urokinase)
- PLAUR (plasminogen activator, urokinase receptor)
- PLG (plasminogen)
- PRNP (prion protein (Kanno blood group))
- VDAC1 (voltage dependent anion channel 1)
